Organism: Homo sapiens
Source: miEAA, NPInter mature

microRNAs (3):
hsa-miR-146b-3p, hsa-miR-4326, hsa-miR-615-3p

microRNA set: ASB6
